Organism: Homo sapiens
Source: Enrichr library Rummagene kinases
Set type: gene sets mined from supplementary tables of open-access papers
Resource: https://rummagene.com/

Genes (24):
- GPX1 (glutathione peroxidase 1)
- CX3CR1 (C-X3-C motif chemokine receptor 1)
- FN1 (fibronectin 1)
- S100A9 (S100 calcium binding protein A9)
- LIME1 (Lck interacting transmembrane adaptor 1)
- HK3 (hexokinase 3)
- PSAT1 (phosphoserine aminotransferase 1)
- CD276 (CD276 molecule)
- TAL1 (TAL bHLH transcription factor 1, erythroid differentiation factor)
- CDC25C (cell division cycle 25C)
- SLC18A2 (solute carrier family 18 member A2)
- CSNK2A2 (casein kinase 2 alpha 2)
- UBA52 (ubiquitin A-52 residue ribosomal protein fusion product 1)
- MICA (MHC class I polypeptide-related sequence A)
- PTGES (prostaglandin E synthase)
- TEX264 (testis expressed 264, ER-phagy receptor)
- TREML1 (triggering receptor expressed on myeloid cells like 1)
- MICB (MHC class I polypeptide-related sequence B)
- ANK1 (ankyrin 1)
- NDUFB9 (NADH:ubiquinone oxidoreductase subunit B9)
- CHRM3 (cholinergic receptor muscarinic 3)
- ARHGAP25 (Rho GTPase activating protein 25)
- STAB1 (stabilin 1)
- ITIH2 (inter-alpha-trypsin inhibitor heavy chain 2)

Set: PMC9315048-Table 1.xlsx-Table S1-LCK LCK
Study: PMC9315048
